Organism: Homo sapiens
Source: miEAA, NPInter mature

microRNAs (1):
- hsa-miR-106a-3p

microRNA set: AP006309.4
